Organism: Homo sapiens
Source: CellMarker 2.0
Tissue: Spleen
Condition: Colorectal Cancer

Marker genes (3):
- PROM1 (prominin 1): reported as CD133; experiment (PMID 31610266)
- CD24 (CD24 molecule): experiment (PMID 31610266)
- EPCAM (epithelial cell adhesion molecule): experiment (PMID 31610266)

Cell type: Cancer cell, Spleen, Colorectal Cancer
Cell Ontology: CL:0001064
Papers: Single-cell transcriptome analysis reveals tumor immune microenvironment heterogenicity and granulocytes enrichment in colorectal cancer liver metastases. Cancer letters 2019 (PMID 31610266)
